GO term: (R)-carnitine transmembrane transport
Species: Bos taurus
Database: Gene Ontology annotations
Description: The process in which (R)-carnitine is transported across a membrane.
Identifier: GO:1902270
Parent terms: is a (R)-carnitine transport; is a carnitine transmembrane transport
Aspect: biological process
Evidence codes: IEA electronic annotation; ISS sequence or structural similarity

Genes annotated directly (1):
- SLC22A1 (solute carrier family 22 member 1): involved in, ISS; IEA
